heart morphogenesis (GO:0003007)
Homo sapiens, miEAA, GO Annotations indirect mature

microRNAs (511):
hsa-let-7a-2-3p, hsa-let-7a-5p, hsa-let-7b-5p, hsa-let-7c-3p, hsa-let-7c-5p, hsa-let-7d-5p, hsa-let-7e-5p, hsa-let-7f-1-3p, hsa-let-7f-5p, hsa-let-7g-3p, hsa-let-7g-5p, hsa-let-7i-3p, hsa-let-7i-5p, hsa-miR-1-3p, hsa-miR-1-5p, hsa-miR-100-3p, hsa-miR-101-3p, hsa-miR-101-5p, hsa-miR-103a-2-5p, hsa-miR-103a-3p, hsa-miR-106a-3p, hsa-miR-106a-5p, hsa-miR-106b-5p, hsa-miR-107, hsa-miR-1180-3p,
hsa-miR-1193, hsa-miR-1200, hsa-miR-1205, hsa-miR-122-5p, hsa-miR-1226-3p, hsa-miR-1234-3p, hsa-miR-1238-3p, hsa-miR-124-3p, hsa-miR-1246, hsa-miR-1250-3p, hsa-miR-1252-3p, hsa-miR-1253, hsa-miR-125a-3p, hsa-miR-125a-5p, hsa-miR-126-3p, hsa-miR-126-5p, hsa-miR-1260b, hsa-miR-1266-3p, hsa-miR-1270, hsa-miR-1277-5p, hsa-miR-128-3p, hsa-miR-1293, hsa-miR-1294, hsa-miR-1304-3p, hsa-miR-130a-3p,
hsa-miR-130b-3p, hsa-miR-130b-5p, hsa-miR-1322, hsa-miR-133a-3p, hsa-miR-134-5p, hsa-miR-135a-5p, hsa-miR-136-3p, hsa-miR-136-5p, hsa-miR-137-3p, hsa-miR-138-5p, hsa-miR-140-5p, hsa-miR-141-3p, hsa-miR-141-5p, hsa-miR-142-3p, hsa-miR-142-5p, hsa-miR-143-5p, hsa-miR-144-3p, hsa-miR-145-5p, hsa-miR-147a, hsa-miR-148a-3p, hsa-miR-150-5p, hsa-miR-151a-5p, hsa-miR-151b, hsa-miR-153-5p, hsa-miR-1538,
hsa-miR-155-5p, hsa-miR-15a-5p, hsa-miR-15b-5p, hsa-miR-16-1-3p, hsa-miR-16-5p, hsa-miR-17-5p, hsa-miR-181a-5p, hsa-miR-181b-5p, hsa-miR-181c-5p, hsa-miR-181d-5p, hsa-miR-183-5p, hsa-miR-185-5p, hsa-miR-186-3p, hsa-miR-186-5p, hsa-miR-18a-3p, hsa-miR-1908-5p, hsa-miR-1909-3p, hsa-miR-192-5p, hsa-miR-193a-3p, hsa-miR-193b-3p, hsa-miR-193b-5p, hsa-miR-195-5p, hsa-miR-196a-5p, hsa-miR-196b-5p, hsa-miR-197-3p,
hsa-miR-199a-3p, hsa-miR-199a-5p, hsa-miR-200a-3p, hsa-miR-200b-3p, hsa-miR-200c-3p, hsa-miR-202-3p, hsa-miR-203a-3p, hsa-miR-205-3p, hsa-miR-205-5p, hsa-miR-206, hsa-miR-20a-5p, hsa-miR-20b-5p, hsa-miR-21-5p, hsa-miR-210-3p, hsa-miR-214-3p, hsa-miR-215-5p, hsa-miR-216a-3p, hsa-miR-216a-5p, hsa-miR-218-5p, hsa-miR-219a-5p, hsa-miR-2276-3p, hsa-miR-2277-3p, hsa-miR-2278, hsa-miR-2392, hsa-miR-23a-5p,
hsa-miR-23b-5p, hsa-miR-25-3p, hsa-miR-26a-5p, hsa-miR-26b-5p, hsa-miR-27a-3p, hsa-miR-27b-3p, hsa-miR-296-5p, hsa-miR-297, hsa-miR-299-3p, hsa-miR-29a-3p, hsa-miR-29b-2-5p, hsa-miR-29b-3p, hsa-miR-29c-3p, hsa-miR-301a-3p, hsa-miR-301b-3p, hsa-miR-302a-3p, hsa-miR-302b-3p, hsa-miR-302c-3p, hsa-miR-302d-3p, hsa-miR-302e, hsa-miR-3074-5p, hsa-miR-30b-5p, hsa-miR-30c-5p, hsa-miR-3123, hsa-miR-3125,
hsa-miR-3126-5p, hsa-miR-3135a, hsa-miR-3135b, hsa-miR-3140-5p, hsa-miR-3148, hsa-miR-3150b-3p, hsa-miR-3152-3p, hsa-miR-3163, hsa-miR-3170, hsa-miR-3183, hsa-miR-3187-3p, hsa-miR-32-5p, hsa-miR-320a-3p, hsa-miR-323a-5p, hsa-miR-324-5p, hsa-miR-329-3p, hsa-miR-330-3p, hsa-miR-331-5p, hsa-miR-335-5p, hsa-miR-338-3p, hsa-miR-33a-3p, hsa-miR-340-5p, hsa-miR-342-3p, hsa-miR-34a-5p, hsa-miR-34b-3p,
hsa-miR-3606-3p, hsa-miR-361-5p, hsa-miR-3617-5p, hsa-miR-362-3p, hsa-miR-3622b-5p, hsa-miR-363-3p, hsa-miR-363-5p, hsa-miR-3646, hsa-miR-3652, hsa-miR-3661, hsa-miR-3662, hsa-miR-3666, hsa-miR-367-3p, hsa-miR-3672, hsa-miR-3679-3p, hsa-miR-3681-3p, hsa-miR-3681-5p, hsa-miR-369-3p, hsa-miR-369-5p, hsa-miR-3690, hsa-miR-3692-5p, hsa-miR-372-3p, hsa-miR-373-3p, hsa-miR-374a-5p, hsa-miR-374b-3p,
hsa-miR-374b-5p, hsa-miR-375-3p, hsa-miR-378a-3p, hsa-miR-378a-5p, hsa-miR-378b, hsa-miR-378c, hsa-miR-378d, hsa-miR-378e, hsa-miR-378f, hsa-miR-378h, hsa-miR-378i, hsa-miR-379-5p, hsa-miR-382-3p, hsa-miR-383-5p, hsa-miR-3916, hsa-miR-3924, hsa-miR-3925-5p, hsa-miR-3936, hsa-miR-3940-5p, hsa-miR-3941, hsa-miR-3976, hsa-miR-410-3p, hsa-miR-412-3p, hsa-miR-421, hsa-miR-422a,
hsa-miR-423-3p, hsa-miR-424-5p, hsa-miR-4251, hsa-miR-4261, hsa-miR-4262, hsa-miR-4263, hsa-miR-4271, hsa-miR-4282, hsa-miR-429, hsa-miR-4290, hsa-miR-4295, hsa-miR-4297, hsa-miR-4310, hsa-miR-4324, hsa-miR-4325, hsa-miR-433-3p, hsa-miR-4421, hsa-miR-4430, hsa-miR-4435, hsa-miR-4446-5p, hsa-miR-4450, hsa-miR-4458, hsa-miR-4460, hsa-miR-4483, hsa-miR-4485-5p,
hsa-miR-4493, hsa-miR-4496, hsa-miR-4497, hsa-miR-4500, hsa-miR-4507, hsa-miR-451b, hsa-miR-4524a-5p, hsa-miR-4524b-3p, hsa-miR-4524b-5p, hsa-miR-454-3p, hsa-miR-4638-3p, hsa-miR-4650-5p, hsa-miR-4659a-3p, hsa-miR-4659b-3p, hsa-miR-4662a-5p, hsa-miR-4666b, hsa-miR-4667-5p, hsa-miR-4668-5p, hsa-miR-4671-3p, hsa-miR-4676-5p, hsa-miR-4678, hsa-miR-4683, hsa-miR-4691-5p, hsa-miR-4700-5p, hsa-miR-4701-5p,
hsa-miR-4707-3p, hsa-miR-4710, hsa-miR-4719, hsa-miR-4723-3p, hsa-miR-4725-3p, hsa-miR-4727-3p, hsa-miR-4731-5p, hsa-miR-4733-3p, hsa-miR-4735-5p, hsa-miR-4738-5p, hsa-miR-4745-3p, hsa-miR-4747-3p, hsa-miR-4747-5p, hsa-miR-4753-3p, hsa-miR-4760-3p, hsa-miR-4778-3p, hsa-miR-4782-3p, hsa-miR-4784, hsa-miR-4789-5p, hsa-miR-483-3p, hsa-miR-484, hsa-miR-495-3p, hsa-miR-497-5p, hsa-miR-5009-5p, hsa-miR-5011-5p,
hsa-miR-503-5p, hsa-miR-504-3p, hsa-miR-504-5p, hsa-miR-505-5p, hsa-miR-5087, hsa-miR-5089-5p, hsa-miR-5093, hsa-miR-510-3p, hsa-miR-511-3p, hsa-miR-512-3p, hsa-miR-513a-3p, hsa-miR-513a-5p, hsa-miR-513c-3p, hsa-miR-515-5p, hsa-miR-5186, hsa-miR-5187-5p, hsa-miR-5189-3p, hsa-miR-5193, hsa-miR-5196-5p, hsa-miR-519a-3p, hsa-miR-519b-3p, hsa-miR-519c-3p, hsa-miR-519d-3p, hsa-miR-519d-5p, hsa-miR-519e-5p,
hsa-miR-520a-3p, hsa-miR-520b-3p, hsa-miR-520c-3p, hsa-miR-520d-3p, hsa-miR-520e-3p, hsa-miR-520f-3p, hsa-miR-520g-3p, hsa-miR-520h, hsa-miR-526b-3p, hsa-miR-541-5p, hsa-miR-542-3p, hsa-miR-543, hsa-miR-544a, hsa-miR-544b, hsa-miR-548a-3p, hsa-miR-548ae-3p, hsa-miR-548ah-3p, hsa-miR-548aj-3p, hsa-miR-548am-3p, hsa-miR-548aq-3p, hsa-miR-548ar-3p, hsa-miR-548az-3p, hsa-miR-548az-5p, hsa-miR-548c-3p, hsa-miR-548e-3p,
hsa-miR-548f-3p, hsa-miR-548j-3p, hsa-miR-548p, hsa-miR-548s, hsa-miR-548t-5p, hsa-miR-548u, hsa-miR-548x-3p, hsa-miR-555, hsa-miR-5581-5p, hsa-miR-5582-3p, hsa-miR-5584-5p, hsa-miR-5589-5p, hsa-miR-5590-3p, hsa-miR-561-5p, hsa-miR-567, hsa-miR-568, hsa-miR-5680, hsa-miR-5681a, hsa-miR-5682, hsa-miR-5683, hsa-miR-5688, hsa-miR-5692a, hsa-miR-5692b, hsa-miR-5692c, hsa-miR-5693,
hsa-miR-5694, hsa-miR-5695, hsa-miR-5698, hsa-miR-5699-3p, hsa-miR-575, hsa-miR-576-3p, hsa-miR-576-5p, hsa-miR-577, hsa-miR-578, hsa-miR-580-5p, hsa-miR-582-5p, hsa-miR-588, hsa-miR-593-3p, hsa-miR-598-5p, hsa-miR-603, hsa-miR-604, hsa-miR-6077, hsa-miR-6126, hsa-miR-6132, hsa-miR-615-3p, hsa-miR-619-3p, hsa-miR-619-5p, hsa-miR-620, hsa-miR-624-3p, hsa-miR-631,
hsa-miR-633, hsa-miR-641, hsa-miR-646, hsa-miR-647, hsa-miR-6499-3p, hsa-miR-6506-5p, hsa-miR-6507-5p, hsa-miR-652-3p, hsa-miR-660-3p, hsa-miR-663a, hsa-miR-664a-3p, hsa-miR-670-3p, hsa-miR-670-5p, hsa-miR-6715a-3p, hsa-miR-6722-3p, hsa-miR-6722-5p, hsa-miR-6736-3p, hsa-miR-6740-5p, hsa-miR-6745, hsa-miR-6748-3p, hsa-miR-6748-5p, hsa-miR-6749-3p, hsa-miR-6752-3p, hsa-miR-6753-5p, hsa-miR-6754-3p,
hsa-miR-6756-3p, hsa-miR-6756-5p, hsa-miR-6759-5p, hsa-miR-6762-3p, hsa-miR-6766-3p, hsa-miR-6766-5p, hsa-miR-6768-5p, hsa-miR-6769a-5p, hsa-miR-6769b-3p, hsa-miR-6769b-5p, hsa-miR-6770-5p, hsa-miR-6778-3p, hsa-miR-6780a-3p, hsa-miR-6780b-5p, hsa-miR-6783-5p, hsa-miR-6787-3p, hsa-miR-6787-5p, hsa-miR-6792-3p, hsa-miR-6793-5p, hsa-miR-6800-5p, hsa-miR-6802-5p, hsa-miR-6817-3p, hsa-miR-6818-3p, hsa-miR-6820-5p, hsa-miR-6823-5p,
hsa-miR-6826-3p, hsa-miR-6828-5p, hsa-miR-6830-5p, hsa-miR-6832-3p, hsa-miR-6835-3p, hsa-miR-6836-5p, hsa-miR-6838-5p, hsa-miR-6839-3p, hsa-miR-6842-3p, hsa-miR-6845-3p, hsa-miR-6849-5p, hsa-miR-6855-5p, hsa-miR-6857-5p, hsa-miR-6858-3p, hsa-miR-6859-5p, hsa-miR-6864-3p, hsa-miR-6870-3p, hsa-miR-6871-3p, hsa-miR-6873-3p, hsa-miR-6873-5p, hsa-miR-6875-3p, hsa-miR-6875-5p, hsa-miR-6880-3p, hsa-miR-6881-3p, hsa-miR-6881-5p,
hsa-miR-6890-3p, hsa-miR-6890-5p, hsa-miR-6895-3p, hsa-miR-7-1-3p, hsa-miR-7-2-3p, hsa-miR-7-5p, hsa-miR-7107-5p, hsa-miR-7108-3p, hsa-miR-7110-3p, hsa-miR-7111-3p, hsa-miR-7113-3p, hsa-miR-7152-5p, hsa-miR-7157-5p, hsa-miR-7161-5p, hsa-miR-718, hsa-miR-744-3p, hsa-miR-744-5p, hsa-miR-759, hsa-miR-8058, hsa-miR-8065, hsa-miR-8087, hsa-miR-8089, hsa-miR-8485, hsa-miR-873-3p, hsa-miR-876-3p,
hsa-miR-877-3p, hsa-miR-889-3p, hsa-miR-9-3p, hsa-miR-9-5p, hsa-miR-92a-3p, hsa-miR-92b-3p, hsa-miR-93-3p, hsa-miR-93-5p, hsa-miR-942-3p, hsa-miR-95-5p, hsa-miR-98-5p
